Organism: Homo sapiens
Source: Harmonizome dataset HMDB Metabolites of Enzymes
Set type: metabolite
Association: protein-metabolite associations by manual literature curation
Measurement: association by literature curation

Genes (120):
- PDZD8 (PDZ domain containing 8)
- LIPG (lipase G, endothelial type)
- STAC2 (SH3 and cysteine rich domain 2)
- DAGLA (diacylglycerol lipase alpha)
- ARAF (A-Raf proto-oncogene, serine/threonine kinase)
- AWAT1 (acyl-CoA wax alcohol acyltransferase 1)
- PLEKHM1 (pleckstrin homology and RUN domain containing M1)
- ARHGEF28 (Rho guanine nucleotide exchange factor 28)
- PLCB1 (phospholipase C beta 1)
- PLPP2 (phospholipid phosphatase 2)
- RASGRP1 (RAS guanyl releasing protein 1)
- PRKCG (protein kinase C gamma)
- SGMS1 (sphingomyelin synthase 1)
- PRKCI (protein kinase C iota)
- LPL (lipoprotein lipase)
- PLCB3 (phospholipase C beta 3)
- PLCB4 (phospholipase C beta 4)
- ROCK1 (Rho associated coiled-coil containing protein kinase 1)
- MYO9A (myosin IXA)
- ARHGAP29 (Rho GTPase activating protein 29)
- ARHGEF2 (Rho/Rac guanine nucleotide exchange factor 2)
- CDC42BPG (CDC42 binding protein kinase gamma)
- MOGAT2 (monoacylglycerol O-acyltransferase 2)
- CHN2 (chimerin 2)
- PLCD3 (phospholipase C delta 3)
- PRKCZ (protein kinase C zeta)
- VAV3 (vav guanine nucleotide exchange factor 3)
- PRKCE (protein kinase C epsilon)
- GMIP (GEM interacting protein)
- DGKB (diacylglycerol kinase beta)
- RASGRP4 (RAS guanyl releasing protein 4)
- ROCK2 (Rho associated coiled-coil containing protein kinase 2)
- PLCD4 (phospholipase C delta 4)
- LIPF (lipase F, gastric type)
- PNPLA4 (patatin like domain 4, phospholipase and triacylglycerol lipase)
- RACGAP1 (Rac GTPase activating protein 1)
- BRAF (B-Raf proto-oncogene, serine/threonine kinase)
- PLCD1 (phospholipase C delta 1)
- CDC42BPB (CDC42 binding protein kinase beta)
- PLPP1 (phospholipid phosphatase 1)
- PRKCD (protein kinase C delta)
- PLCZ1 (phospholipase C zeta 1)
- TNS2 (tensin 2)
- LIPC (lipase C, hepatic type)
- CIT (citron rho-interacting serine/threonine kinase)
- PRKD2 (protein kinase D2)
- DGKK (diacylglycerol kinase kappa)
- STAC3 (SH3 and cysteine rich domain 3)
- DGKQ (diacylglycerol kinase theta)
- DGKI (diacylglycerol kinase iota)
- PRKD3 (protein kinase D3)
- MYO9B (myosin IXB)
- PRKCA (protein kinase C alpha)
- PITPNM1 (phosphatidylinositol transfer protein membrane associated 1)
- PLCH2 (phospholipase C eta 2)
- TRPC6 (transient receptor potential cation channel subfamily C member 6)
- DGKA (diacylglycerol kinase alpha)
- DGAT1 (diacylglycerol O-acyltransferase 1)
- CDS2 (CDP-diacylglycerol synthase 2)
- STAC (SH3 and cysteine rich domain)
- UNC13C (unc-13 homolog C)
- PLEKHM3 (pleckstrin homology domain containing M3)
- AKAP13 (A-kinase anchoring protein 13)
- KSR2 (kinase suppressor of ras 2)
- PRKD1 (protein kinase D1)
- PNPLA3 (patatin like domain 3, 1-acylglycerol-3-phosphate O-acyltransferase)
- MOGAT1 (monoacylglycerol O-acyltransferase 1)
- AWAT2 (acyl-CoA wax alcohol acyltransferase 2)
- VAV1 (vav guanine nucleotide exchange factor 1)
- PNLIP (pancreatic lipase)
- PNLIPRP1 (pancreatic lipase related protein 1)
- UNC13B (unc-13 homolog B)
- PLCG1 (phospholipase C gamma 1)
- PLCH1 (phospholipase C eta 1)
- CHPT1 (choline phosphotransferase 1)
- RASGRP3 (RAS guanyl releasing protein 3)
- PNLIPRP2 (pancreatic lipase related protein 2 (gene/pseudogene))
- AGK (acylglycerol kinase)
- MOGAT3 (monoacylglycerol O-acyltransferase 3)
- RASSF1 (Ras association domain family member 1)
- DEF8 (differentially expressed in FDCP 8 homolog)
- PLEKHM1P1 (pleckstrin homology and RUN domain containing M1 pseudogene 1)
- RASSF5 (Ras association domain family member 5)
- PCYT1A (phosphate cytidylyltransferase 1A, choline)
- KSR1 (kinase suppressor of ras 1)
- PRKCH (protein kinase C eta)
- DGKH (diacylglycerol kinase eta)
- VAV2 (vav guanine nucleotide exchange factor 2)
- PRKCB (protein kinase C beta)
- DGAT2L6 (diacylglycerol O-acyltransferase 2 like 6)
- RAF1 (Raf-1 proto-oncogene, serine/threonine kinase)
- PNLIPRP3 (pancreatic lipase related protein 3)
- RAPGEF2 (Rap guanine nucleotide exchange factor 2)
- DGKE (diacylglycerol kinase epsilon)
- PLCE1 (phospholipase C epsilon 1)
- CDIPT (CDP-diacylglycerol--inositol 3-phosphatidyltransferase)
- SNTG1 (syntrophin gamma 1)
- CEL (carboxyl ester lipase)
- PLCB2 (phospholipase C beta 2)
- TRPC7 (transient receptor potential cation channel subfamily C member 7)
- DAGLB (diacylglycerol lipase beta)
- CDC42BPA (CDC42 binding protein kinase alpha)
- DGKZ (diacylglycerol kinase zeta)
- ARHGAP45 (Rho GTPase activating protein 45)
- DGAT2 (diacylglycerol O-acyltransferase 2)
- PRKCQ (protein kinase C theta)
- PGS1 (phosphatidylglycerophosphate synthase 1)
- RASGRP2 (RAS guanyl releasing protein 2)
- PNPLA2 (patatin like domain 2, triacylglycerol lipase)
- UNC13A (unc-13 homolog A)
- LIPE (lipase E, hormone sensitive type)
- PLPP3 (phospholipid phosphatase 3)
- CDS1 (CDP-diacylglycerol synthase 1)
- GAL3ST1 (galactose-3-O-sulfotransferase 1)
- PLCG2 (phospholipase C gamma 2)
- DGKD (diacylglycerol kinase delta)
- TRPC3 (transient receptor potential cation channel subfamily C member 3)
- SGMS2 (sphingomyelin synthase 2)
- CHN1 (chimerin 1)
- DGKG (diacylglycerol kinase gamma)

Gene set: DG(22:5(7Z,10Z,13Z,16Z,19Z)/22:4(7Z,10Z,13Z,16Z)/0:0)
Link: http://www.hmdb.ca/metabolites/HMDB07756
